GO term: phosphatidylcholine phospholipase C activity
Species: Pseudomonas aeruginosa PAO1
Database: Gene Ontology annotations
Description: Catalysis of the reaction: a 1,2-diacyl-sn-glycero-3-phosphocholine + H2O = a 1,2-diacyl-sn-glycerol + H+ + phosphocholine.
Identifier: GO:0034480
Synonyms: phosphatidylcholine phospholipase C-type activity; phospholipase C, acting on phosphatidylcholine
Parent terms: is a C-type glycerophospholipase activity
Aspect: molecular function
Evidence codes: IBA biological aspect of ancestor; IDA direct assay; IEA electronic annotation

Genes annotated directly (2):
- plcH (hemolytic phospholipase C): enables, IDA PMID:12410824; IEA; IBA
- plcN (non-hemolytic phospholipase C): enables, IEA; IBA
